PACADD165
Homo sapiens, Harmonizome dataset DepMap CRISPR Gene Dependency

Pancreatic Adenocarcinoma cell line (Cancer Dependency Map)

Link: https://depmap.org/portal/cell_line/ACH-001380
Set type: cell line
Association: gene-cell line associations by sensitivity of cell line to gene knockdown
Measurement: relative cell proliferation

Genes (286):
MBOAT7, SLC12A7, OR4K2, KCNK5, TAGLN3, KCNE2, OR4K5, RETREG3, TM6SF1, MRRF, DNAJA2, FZD8, BAMBI, SACK1D, RFFL, CARNMT1, TRA2A, GLIS3, AMPD2, FMO1, OR52B6, DDX17, PHF3, PCBD1, PTPRZ1,
FRS2, SH2B3, TREM1, OR2T8, PSG4, LKAAEAR1, SIK2, ZNF208, ETFB, BTBD18, IFNA17, TMEM252, C3, OR13F1, SPINK4, PRKCI, PPP2R5E, PARD3, APRT, OR51E2, C19orf67, PSG6, CFAP410, RNF5, SHROOM2,
OR4M1, MRPL52, PFKFB3, ACOT12, GMEB2, PPM1B, FOXA2, BPGM, TFG, ARID4B, CYP11B1, VAC14, PIGL, ABCC5, FGFR1, MGRN1, UNC13A, NTHL1, PARD6B, ASF1B, CDH2, ZNF667, KRT72, KRTAP19-8, TSC1,
RTKN, PPCDC, KIF27, TRIP10, POTEH, SUPT3H, TGFBRAP1, SIRPB2, SLC25A19, LAIR1, OR5F1, RHOXF2, CEP20, OR7C1, PAK2, FAM110B, FBXL18, MYCL, OR2L5, ABI1, RBM18, SULT1A1, NUBPL, KRT23, HNF1B,
NUP37, ZBTB9, TNS3, BICC1, ZNF577, PSMF1, UBE3C, OR6C70, CEP135, CCDC51, OR11H4, SPEN, NKX6-3, SEMA3F, NUP188, SCO2, TNPO2, ATP1B1, FURIN, PTPRU, RMND1, FLCN, TMEM106C, PIGQ, KMT2A,
SIAH1, TMCO6, BTBD3, MAST2, NME6, IPMK, TP53BP2, TM2D2, CEP43, ETFA, EIF4E3, CTTNBP2NL, TACR1, UGP2, SDSL, SEPHS1, PPP1CC, SLC7A11, CDV3, RNF6, CCP110, PROM2, TSC2, UAP1, VCAN,
MAP1B, EVPL, CFAP97, HSBP1, CARS2, ANKRD17, OR2M3, BAZ2A, EOLA1, HNRNPF, CEP44, ZEB1, POC1A, SMAD3, ITGA2B, C19orf25, COL22A1, CCDC74B, ITPK1, INSIG1, GTF3C6, ACSL6, CFAP144, SH3RF1, NSRP1,
NCOR1, SPICE1, SDHA, ELMO2, REV1, RAI14, CHD2, PHF23, KHSRP, TRIP12, CSK, SLC1A1, ARL2BP, ADGRL3, TBX3, MAPKAP1, PMM2, CLIC6, SLC35G1, PXN, PGM3, CLCC1, TNFRSF19, DARS2, PET100,
LIPT1, PLA2G12A, RNF151, HDC, FUBP1, SLC25A51, LUC7L, OGA, GNPNAT1, USP42, GOLT1A, ASH2L, CLEC4G, MTRF1, CLUH, CDC50A, PPCS, GPAA1, RBM27, COA6, HIKESHI, GALNTL6, ENSA, NANS, MRPL1,
MMP2, GFUS, MTRFR, SOX9, FBXO11, CCDC85B, NEK1, SLC31A1, PILRB, ARMC5, C6orf136, UNC13C, SLC30A3, CEP152, C19orf44, DET1, SCAF4, KLHL9, STRADA, OSTF1, SUSD4, YME1L1, MYCBP, DAZAP1, SLC35F3,
SRRM2, ZW10, HUS1B, HEMK1, FAM193B, RPIA, IRS2, LDHA, RRAGC, FBXO40, MTERF4, WAC, OR52N4, OR51I2, FGF4, DNAJB6, MCRIP2, OR8A1, CPAP, PGP, AMER2, ATPAF2, TMEM204, COP1, APOC1,
LARP7, CDCA3, MRPS33, CNNM3, DSCC1, PITRM1, NMNAT1, TRIB1, TEDC1, DCAF12L2, YAP1
